Organism: Homo sapiens
Source: Harmonizome dataset DisGeNET Gene-Disease Associations
Set type: disease
Association: gene-disease associations curated from genetic association studies
Measurement: genetic association by data aggregation from genome-wide association and other genetic association studies

Genes (75):
- ACLY (ATP citrate lyase)
- ACR (acrosin)
- ALB (albumin)
- ALPP (alkaline phosphatase, placental)
- ASRGL1 (asparaginase and isoaspartyl peptidase 1)
- ATF3 (activating transcription factor 3)
- ATRNL1 (attractin like 1)
- BANF1 (barrier to autointegration nuclear assembly factor 1)
- C5 (complement C5)
- C5AR1 (complement C5a receptor 1)
- CCL27 (C-C motif chemokine ligand 27)
- CCND1 (cyclin D1)
- CD40LG (CD40 ligand)
- CFTR (CF transmembrane conductance regulator)
- COL9A2 (collagen type IX alpha 2 chain)
- CSF2 (colony stimulating factor 2)
- CTLA4 (cytotoxic T-lymphocyte associated protein 4)
- CXCL16 (C-X-C motif chemokine ligand 16)
- CXCL8 (C-X-C motif chemokine ligand 8)
- CXCR6 (C-X-C motif chemokine receptor 6)
- DEFA4 (defensin alpha 4)
- ELK3 (ETS transcription factor ELK3)
- EPHB1 (EPH receptor B1)
- FBL (fibrillarin rRNA 2'-O-methyltransferase)
- FCGR2A (Fc gamma receptor IIa)
- FCGR3B (Fc gamma receptor IIIb)
- FCN1 (ficolin 1)
- FEV (FEV transcription factor, ETS family member)
- GCA (grancalcin)
- GYPA (glycophorin A (MNS blood group))
- HLA-DPB1 (major histocompatibility complex, class II, DP beta 1)
- HLA-DRB1 (major histocompatibility complex, class II, DR beta 1)
- HLA-DRB4 (major histocompatibility complex, class II, DR beta 4)
- IGFBP2 (insulin like growth factor binding protein 2)
- IGFBP4 (insulin like growth factor binding protein 4)
- IL10 (interleukin 10)
- IL1B (interleukin 1 beta)
- IL2 (interleukin 2)
- ITGB2 (integrin subunit beta 2)
- ITPA (inosine triphosphatase)
- KIR2DS1 (killer cell immunoglobulin like receptor, two Ig domains and short cytoplasmic tail 1)
- KIR2DS3 (killer cell immunoglobulin like receptor, two Ig domains and short cytoplasmic tail 3)
- KIR3DL1 (killer cell immunoglobulin like receptor, three Ig domains and long cytoplasmic tail 1)
- KIR3DL2 (killer cell immunoglobulin like receptor, three Ig domains and long cytoplasmic tail 2)
- KIR3DS1 (killer cell immunoglobulin like receptor, three Ig domains and short cytoplasmic tail 1)
- KRT20 (keratin 20)
- LCN2 (lipocalin 2)
- LIF (LIF interleukin 6 family cytokine)
- LILRA1 (leukocyte immunoglobulin like receptor A1)
- LILRA2 (leukocyte immunoglobulin like receptor A2)
- MDK (midkine)
- MLH1 (mutL homolog 1)
- MMP11 (matrix metallopeptidase 11)
- MPO (myeloperoxidase)
- MS4A1 (membrane spanning 4-domains A1)
- NAT10 (N-acetyltransferase 10)
- PAK1 (p21 (RAC1) activated kinase 1)
- PDLIM3 (PDZ and LIM domain 3)
- PIK3CG (phosphatidylinositol-4,5-bisphosphate 3-kinase catalytic subunit gamma)
- PML (PML nuclear body scaffold)
- PMS1 (PMS1 homolog 1, mismatch repair system component)
- PRTN3 (proteinase 3)
- PTPN22 (protein tyrosine phosphatase non-receptor type 22)
- RBM45 (RNA binding motif protein 45)
- SEMA6A (semaphorin 6A)
- SERPINA1 (serpin family A member 1)
- SLC6A2 (solute carrier family 6 member 2)
- SLCO1B3 (solute carrier organic anion transporter family member 1B3)
- SLPI (secretory leukocyte peptidase inhibitor)
- TGFA (transforming growth factor alpha)
- TLR2 (toll like receptor 2)
- TLR3 (toll like receptor 3)
- TLR9 (toll like receptor 9)
- TNF (tumor necrosis factor)
- TRAP

Gene list: Microscopic Polyarteritis
Link: https://www.disgenet.org/browser/0/1/0/C2347126
